negative regulation of cell-cell adhesion
Mus musculus, Gene Ontology annotations

Any process that stops, prevents or reduces the rate or extent of cell adhesion to another cell.

Identifier: GO:0022408
Synonyms: down regulation of cell-cell adhesion; down-regulation of cell-cell adhesion; downregulation of cell-cell adhesion
Parent terms: is a negative regulation of cell adhesion; is a regulation of cell-cell adhesion
Regulates: negatively regulates cell-cell adhesion
Child terms with annotated genes: negative regulation of cell-cell adhesion mediated by integrin (2); negative regulation of homotypic cell-cell adhesion (15); negative regulation of heterotypic cell-cell adhesion (11); negative regulation of calcium-independent cell-cell adhesion (1); delamination (8); negative regulation of leukocyte cell-cell adhesion (161); negative regulation of cell-cell adhesion mediated by cadherin (10)
Aspect: biological process
Evidence codes: IBA biological aspect of ancestor; IDA direct assay; IEA electronic annotation; IGI genetic interaction; IMP mutant phenotype; ISO sequence orthology; ISS sequence or structural similarity

Genes annotated directly (14):
- Abl1 (Abl proto-oncogene 1, non-receptor tyrosine kinase): acts upstream of or within, IGI with Vegfa (negatively regulates cell-cell adhesion) PMID:24367707; IGI with Abl2 (negatively regulates cell-cell adhesion) PMID:24367707 | involved in, IEA
- Abl2 (ABL proto-oncogene 2, non-receptor tyrosine kinase): acts upstream of or within, IGI with Vegfa (negatively regulates cell-cell adhesion) PMID:24367707; IGI with Abl1 (negatively regulates cell-cell adhesion) PMID:24367707 | involved in, IEA
- B4galnt2 (beta-1,4-N-acetyl-galactosaminyl transferase 2): involved in, IEA; ISO; ISS PMID:14688233
- Epb41l5 (erythrocyte membrane protein band 4.1 like 5): acts upstream of or within, IMP PMID:18794329
- Gtpbp4 (GTP binding protein 4): involved in, ISS; IEA; ISO
- Jag1 (jagged 1): involved in, IEA; ISO
- Jak2 (Janus kinase 2): involved in, ISS; ISO; IEA
- Muc21 (mucin 21): acts upstream of or within, IDA PMID:20388707 | involved in, IBA
- Nf2 (neurofibromin 2): involved in, IEA; ISO
- Podxl (podocalyxin-like): involved in, IMP PMID:20395446; IBA
- Spint2 (serine protease inhibitor, Kunitz type 2): acts upstream of or within, ISO
- Tnr (tenascin R): acts upstream of or within, IMP PMID:15034584; IDA PMID:16831557
- Vegfa (vascular endothelial growth factor A): acts upstream of or within, IGI with Abl1 (negatively regulates cell-cell adhesion) PMID:24367707; IGI with Abl2 (negatively regulates cell-cell adhesion) PMID:24367707
- Wnt1 (WNT family member 1): involved in, IEA; ISO

Genes annotated directly: involved in, ISO (4):
- Cdh1 (cadherin 1)
- Muc4 (mucin 4)
- Pik3r1 (phosphoinositide-3-kinase regulatory subunit 1)
- Ptk2 (PTK2 protein tyrosine kinase 2)

Further genes annotated to more specific terms (201):
Abca12 Adam8 Adamts18 Adipoq Adora2a Adtrp Akna Akt1 Alox12 Anxa1 Apoa1 Arg1 Arg2 Ascl2 Ass1 Bcl6 Bmp2 Bmp4 Bmp6 Btla Btn2a2 C1qtnf1 Casp3 Cbfb Cbl
Cblb Ccl21a Ccl21b Ccl25 Ccl28 Ccm2l Cd24a Cd274 Cd276 Cd300a Cd44 Cd69 Cd74 Cd80 Cd86 Cd9 Cdkn2a Cdsn Ceacam1 Cebpb Clec4g Crtam Csk Ctla4 Ctsg
Cxcl12 Dapl1 Dlg1 Dlg5 Dtx1 Dusp22 Dusp3 Epcam Erbb2 Fbxo38 Fgl1 Fgl2 Foxj1 Foxp3 Fyn Gimap3 Gimap5 Gli3 Glmn Gnrh1 Gpnmb Gstp1 H2-Aa Havcr2 Hfe
Hlx Hmgb1 Hspb1 Ido1 Ifnb1 Ihh Il10 Il1rn Il2 Il20rb Il2ra Il4 Il4i1 Il4ra Ildr2 Irf1 Itch Jak3 Klf4 Klhl22 Lag3 Laptm5 Lax1 Lgals1 Lgals3
Lgals9 Loxl3 Lrrc32 Mad1l1 Mad2l2 Map2k1 Map2k5 Mapk3 Mapk7 Marchf7 Mbp Mdk Mettl3 Mia3 Myadm Ndfip1 Nexmif Nfkbid Notch1 Notch4 Nrarp Pag1 Pawr Pdcd1 Pdcd1lg2
Pde5a Peli1 Pf4 Pla2g2d Pla2g2f Pla2g5 Ppara Ppm1f Prdx2 Prkaa1 Prkar1a Prkcd Prkg1 Prnp Ptpn11 Ptpn2 Ptpn22 Ptpn6 Rag2 Rc3h1 Rc3h2 Rgcc Ripor2 Runx1 Runx3
Scgb1a1 Scrib Sdc4 Sell Serpine2 Sftpd Sh2b3 Shh Skint2 Slc4a2 Slfn1 Smad7 Socs1 Socs5 Socs6 Specc1l Spi1 Spn Stat5a Swap70 Tarm1 Tbx21 Tgfb1 Tigit Tmem131l
Tmx1 Tnfaip3 Tnfaip8l2 Tnfrsf14 Tnfrsf21 Tnfsf18 Tnfsf4 Trpv4 Twsg1 Ubash3b Ufl1 Usp5 Vsig4 Vsir Vtcn1 Wnk1 Xcl1 Ythdf2 Ywhag Zbtb7b Zc3h12a Zc3h12d Zc3h8 Zfp35 Zfp608
Zfp703
